Organism: Homo sapiens
Source: TransmiR v3, literature

Repressed microRNAs (5):
- hsa-mir-141: feedback loop; PMID 23975430
- hsa-mir-200a: PMID 23975430
- hsa-mir-200b: PMID 23975430
- hsa-mir-200c: PMID 23975430
- hsa-mir-429: PMID 23975430

Transcription factor: PELP1 (proline, glutamate and leucine rich protein 1)
